# Golgi-associated vesicle membrane

Organism: Canis lupus familiaris
Source: Gene Ontology annotations
Aspect: cellular component
Evidence codes: IBA biological aspect of ancestor; IEA electronic annotation

The lipid bilayer surrounding a vesicle associated with the Golgi apparatus.

Genes annotated directly (3):
- SPPL2C (signal peptide peptidase like 2C): is active in, IBA | located in, IEA
- SPPL2B (signal peptide peptidase like 2B): is active in, IBA | located in, IEA
- SPPL3 (signal peptide peptidase like 3): is active in, IBA | located in, IEA

Genes annotated directly: located in, IEA (4):
CSPG5 SPPL2A ZDHHC13 ZDHHC17

Further genes annotated to more specific terms (33):
- AFTPH (aftiphilin)
- AP1G2 (adaptor related protein complex 1 subunit gamma 2)
- AP1M2 (adaptor related protein complex 1 subunit mu 2)
- AP1S1 (adaptor related protein complex 1 subunit sigma 1)
- AP1S2 (adaptor related protein complex 1 subunit sigma 2)
- AP4B1 (adaptor related protein complex 4 subunit beta 1)
- ARCN1 (archain 1)
- CLBA1 (clathrin binding box of aftiphilin containing 1)
- CLTA (clathrin light chain A)
- CLTB (clathrin light chain B)
- CLTC (clathrin heavy chain)
- CLTCL1 (clathrin heavy chain like 1)
- COPA (COPI coat complex subunit alpha)
- COPB1 (COPI coat complex subunit beta 1)
- COPB2 (COPI coat complex subunit beta 2)
- COPE (COPI coat complex subunit epsilon)
- COPG1 (COPI coat complex subunit gamma 1)
- COPG2 (COPI coat complex subunit gamma 2)
- COPZ1 (COPI coat complex subunit zeta 1)
- COPZ2 (COPI coat complex subunit zeta 2)
- DIPK2A (divergent protein kinase domain 2A)
- KDELR1 (KDEL endoplasmic reticulum protein retention receptor 1)
- KDELR2 (KDEL endoplasmic reticulum protein retention receptor 2)
- KDELR3 (KDEL endoplasmic reticulum protein retention receptor 3)
- LOC119868747 (AP-1 complex subunit sigma-2-like)
- PHLPP2 (PH domain and leucine rich repeat protein phosphatase 2)
- RASSF9 (Ras association domain family member 9)
- SCYL1 (SCY1 like pseudokinase 1)
- SLC18A3 (solute carrier family 18 member A3)
- SYNRG (synergin gamma)
- TMED3 (transmembrane p24 trafficking protein 3)
- TMED7 (transmembrane p24 trafficking protein 7)
- VMA12 (vacuolar ATPase assembly factor VMA12)

Identifier: GO:0030660
Parent terms: is a cytoplasmic vesicle membrane; is a bounding membrane of organelle; part of Golgi-associated vesicle
Child terms with annotated genes: trans-Golgi network transport vesicle membrane (16); COPI-coated vesicle membrane (17)
